500 genes down-regulated by SARS-CoV-2 in human intestinal organoids from GSE149312 expansion 24h
Homo sapiens, Enrichr library COVID-19 Related Gene Sets 2021

Study: GSE149312
Set type: gene sets from coronavirus studies: infection signatures, host interactors and screen hits
Resource: https://maayanlab.cloud/covid19/

Genes (467):
ABHD14B, ACADVL, ADAM8, AHCYL1, AK4, ALDOA, ALDOC, ANGPTL4, ANKRD12, ANKRD26, ANKRD34A, ANKRD37, ANKZF1, ANO9, ANPEP, ANXA6, AP4B1, APOBEC1, APOBEC3C, APP, AQP5, ARHGEF40, ARID1A, ARID4A, ASCL2,
ASH1L, ATG9A, ATP6AP1, ATP9A, ATXN1, ATXN7L3, AXL, BAZ2B, BBX, BCAP31, BCKDHA, BCL6, BHLHE40, BNIP3, BNIP3L, BPTF, BRD3, BRD4, BRI3BP, BTG2, CA9, CADM4, CALCOCO1, CAPN12, CASP2,
CCDC146, CCNI, CCNT1, CCNY, CDA, CDCA7, CDCP1, CDHR5, CDK16, CDK18, CDK19, CDKN1C, CEACAM7, CENPE, CENPF, CENPH, CEP250, CEP290, CEP350, CHD6, CKAP2L, CLDN2, CLIC3, CLIP2, CLK1,
CMTM7, CNNM1, CNNM2, COL17A1, COL6A1, COLGALT2, CRAT, CSNK2A1, CTDSPL, CTSA, CXCR4, CYB5R3, CYFIP2, CYP2S1, CYP3A5, DAZAP1, DBP, DDIT4, DENND1C, DENND4C, DEPTOR, DGAT2, DHPS, DHRS3, DHTKD1,
DNAL1, DNM1, DNM2, DOK7, DUOX2, DYRK1B, ECH1, ECM1, EFNA1, EFNA3, EGLN3, EHMT2, EIF2AK1, ENO2, EPHB3, ERO1A, ESPN, ETS2, EXOC3, FABP6, FAIM2, FAM13A, FAM193A, FAM222B, FARP1,
FCGBP, FCGRT, FGFR1, FGFR4, FGFRL1, FOXA2, FUCA1, FUOM, FXYD5, GAA, GABRB2, GAL3ST1, GAPDH, GATAD2B, GIGYF1, GLG1, GOLGA4, GPATCH8, GPR153, GRAMD1A, GRB7, GRINA, GSAP, GSDMA, GSTM3,
GUCD1, HDAC4, HDLBP, HES6, HHLA2, HILPDA, HIVEP3, HLA-A, HLA-G, HMGA1, HNF1B, HNRNPUL1, HOXB5, HPCAL1, HSPA12A, HUWE1, IDH2, IDUA, IFITM10, IFNGR2, IGF1R, IGFBP3, IGFBP4, IKBKB, IL17RE,
INAFM1, INPP5D, INSR, IQGAP3, ISYNA1, ITPR2, KAT6A, KCNH2, KCNN4, KCNQ1, KDM3A, KDM5A, KDM5B, KDM6B, KHNYN, KLF11, KLHL24, KLK1, LAMB3, LCK, LCN2, LDLRAD3, LEMD1, LETMD1, LGALS1,
LGALS3BP, LHPP, LRP1, LRP4, LUC7L3, MACROD1, MAN2B1, MAOA, MAP2K6, MCF2L, MCM8, MDN1, MEP1A, MEX3A, MGRN1, MKI67, MKNK2, MLEC, MLH3, MLXIPL, MOGAT2, MPHOSPH8, MPZL3, MSLN, MUC1,
MUC3A, MXI1, N4BP1, NARF, NAV1, NBAS, NDNF, NDRG1, NDUFV1, NFAT5, NFIX, NIPSNAP1, NKTR, NLGN2, NME4, NRM, NUDCD3, NYNRIN, OGT, OLFM4, OSBPL7, P2RX4, P4HA1, P4HA2, PAG1,
PALD1, PALM3, PAM, PARM1, PBXIP1, PCCA, PCK1, PDE4C, PDGFB, PDIA6, PDK1, PDK2, PDK3, PDP2, PDXP, PDZK1IP1, PELI2, PFKFB3, PFKFB4, PFKP, PGPEP1, PHF13, PHKA2, PIGR, PIGT,
PIGU, PIK3R2, PIP4K2B, PLD3, PLEKHB1, PLIN1, PLOD2, PLXNA3, PML, PMM1, PNRC1, POLR2A, POU2AF3, POU2F1, PPARA, PPP1R1B, PPP1R3B, PPP1R9B, PRAP1, PRKAB2, PRKCSH, PRR11, PRR36, PRRC2B, PRRC2C,
PRSS2, PRSS8, PSAP, PTMS, PTPRF, PTPRR, PWWP2A, QPRT, QSOX1, RAB5B, RBBP4, RBPJ, REEP6, REN, REPIN1, RERE, RETNLB, RFX2, RGL3, RLF, RNASE1, RNASE4, RNF186, RNF24, RNF43,
RPRD2, RPS6KA2, RRAS, RRP9, SAT1, SBK1, SCD, SEMA6A, SERINC2, SERPINA1, SETD5, SEZ6L2, SGSM2, SH3PXD2B, SLC11A2, SLC15A1, SLC16A3, SLC25A23, SLC26A6, SLC27A1, SLC2A1, SLC37A4, SLC39A10, SLC39A4, SLC39A8,
SLC5A1, SLC5A3, SLC67A1, SLC6A6, SLC6A8, SLCO4A1, SMARCA1, SMARCC2, SMIM24, SMIM3, SMOC1, SMOC2, SMPDL3A, SNAPC3, SNTB1, SORBS1, SOX4, SPAG4, SREBF2, SRRM1, STC2, STX10, STXBP1, SUN2, SYBU,
SYNE2, SYNPR, SYT13, SYT7, TAF1, TBCD, TCF20, TESC, TET2, TFF2, TFF3, TGFBI, TGFBR3, THOC2, TIPE1, TKFC, TMBIM6, TMC4, TMCC1, TMEM107, TMEM120A, TMEM123, TMEM176A, TMEM176B, TMEM219,
TMEM255B, TMEM38A, TMEM63A, TMEM92, TMEM94, TMEM97, TMUB2, TNFRSF11A, TNFRSF1B, TNFSF9, TNS4, TOP2A, TPI1, TPPP3, TPX2, TRAF5, TRAPPC6A, TRIB2, TRIB3, TRIOBP, TSC22D1, TSPAN5, TXNIP, TYSND1, U2AF2,
UBR4, UBXN6, UCP2, ULK1, UNC93A, USP21, USP28, USP49, VAMP2, VEGFA, VEGFB, VHL, VNN1, VOPP1, WASF1, WDR45B, WDR54, WNK2, YBX2, YIPF3, YPEL3, YPEL5, ZBTB22, ZBTB4, ZBTB44,
ZC3H13, ZC3H6, ZCCHC7, ZFC3H1, ZFP90, ZKSCAN1, ZMYM2, ZMYM3, ZMYND8, ZNF292, ZNF385A, ZNF395, ZNF652, ZNF703, ZNF766, ZNRF3, ZSWIM4
